Transcription factor: OVOL1 (ovo like transcriptional repressor 1)
Species: Homo sapiens
Database: ChEA3 tissue library, endocrine glands
Content: genes co-expressed with the factor in samples of this tissue

Co-expressed genes (300):
SORD2P, AC068279.3, RP11-403P17.5, ZBTB45P1, MAL2, KRTAP5-2, TRIOBP, HCAR2, AC090958.5, RP11-204M4.2, KIAA0040, AC213203.1, RP11-903H12.5, REP15, AC131097.4, XXBAC-BPG181B23.6, MT1DP, RP11-73B2.6, CFAP99, GREP1, ALX3, FKBP4, SMPDL3B, ZNF512, RP11-119D9.4,
RP11-100G15.10, TDH, CBR3, ANG, ADIRF, TSSK1B, HCAR3, ADGRG3, TTC36, RP11-250H24.2, AC010547.9, RP11-141C7.5, NUPR2, PCBP2, RNASE4, FAM90A2P, RP11-274B21.12, AC007875.2, RP11-266K4.1, GUCY2C, RPS21P4, MIPEPP3, RP11-392E22.5, RP11-369J21.13, HCG22,
NT5C1B, PGBD4P3, AKTIP, ULK4P1, FAM236A, OR6E1P, C5orf67, RPSAP41, RP11-262H14.11, SAA2-SAA4, C6orf47, DEFB131A, RP11-322E11.6, RP11-23J9.6, DEFB109D, OS9, MICE, PARP4P3, RP11-303G3.6, RP11-495P10.10, OR2C3, XXBAC-BPG32J3.20, PDXDC1, BMS1P3, ENPP7P3,
RP3-465N24.5, CATSPERZ, RNF2P1, IQCH, RP11-1223D19.1, ENPP7P4, AKR1C2, MT1X, CTD-2547E10.6, RP11-382B18.5, ZNF705A, CH17-472G23.1, PRB3, RP11-141C7.2, RPL23AP1, PTCHD3P1, VXN, DEFB109A, AC108938.5, GFOD3P, NBPF5P, ATE1OSP, NEURL4, ANKRD62P1, ABHD16A,
RP1-172N19.1, ALG1L2, NUP210P3, RP11-403I13.4, BP-2171C21.2, CXorf51B, RNY4P13, ZNF705EP, C1QTNF9B, RP5-937E21.8, PPP1R2B, RP11-402G3.5, SSPN, RP11-322N21.2, LIAT1, AC018804.6, ADAM7, DDN, SCAMP1, AC096579.13, SLC25A24P1, TP53TG3, BBOF1, CALML3, CCPG1,
FAM86C1P, TRBV27, MRPL35P3, RP11-794P6.2, MS4A15, RP5-905H7.10, RNASE11, DEFB109B, SELENON, RP11-84A14.6, C16orf82, CYP4F25P, RP11-403F21.4, XX-FW81066F1.2, FAM187A, UGT2B17, HSFY2, CLDN34, CAPN3, BMS1P21, CCDC179, RP11-343C2.7, PPP1R2, CTD-2313N18.7, HCG27,
AC092835.2, RP11-402G3.3, PPP1R2P1, RP11-248C1.3, RP11-249L12.1, RP11-96L14.8, COCH, CTD-2285G11.1, CTD-2666L21.1, ACOT6, GS1-259H13.13, TEX21P, H3-4, ENPP7P1, PFN1P6, KIZ, RP11-77K12.5, TUBA3C, RP11-23J9.7, TRGV2, C16orf46, LBX1, LILRA3, KRT89P, RP11-702H23.2,
MMP12, RP11-50E11.2, POLDIP2, FRG2KP, PRSS51, RP11-123K3.4, MCHR2, AC027682.1, RP11-508N22.9, ANTXRL, CDK3, IFNG, KCNJ10, TSLP, CDIPTOSP, RP11-307N16.6, TMEM139, RP11-27I1.4, OR10R2, RP11-551L14.8, SYNM, RP11-206L10.8, SMURF2P1, OFD1P6Y, IFITM4P,
LA16C-306E5.2, TRPC5OS, AC073464.7, PPP1R2P2, RP11-553K23.2, AC009120.3, SPINK7, ZCCHC18, ATG101, TUBA3D, ACSM5, TRGV3, LY6L, OR10R3P, ADAM5, KLRA1P, RP11-131M6.1, STRCP1, MBL1P, PFN1P4, RP11-506K19.1, RP11-236F9.2, RP4-777O23.3, NBPF4, AL450992.6,
ZBTB32, R3HDM2, CR392000.1, AC098826.5, AC005779.2, FIGNL2, PINK1, RP11-104H15.12, CDR1, RP11-368M16.7, MED28P7, TEX12, ANTXRLP1, OR10AB1P, CLEC12B, RP11-645C24.4, MGAM2, VPS11, TMEM238L, RP11-213G2.1, ANKRD18DP, RBMY1A1, GPN1, CST13P, RP11-43F13.1,
NAA60, CHMP4A, NKAPP1, IL21, RP11-157L3.6, RP11-55J15.2, RP11-451G4.2, RP11-146B14.1, RP11-746M1.2, RNASE2, RPSAP65, LDC1P, ERLEC1P1, PRM2, AC007272.3, ATXN3L, PFN1P3, CMTM2, SVIL2P, SPEM1, MRPS31P4, TMEM202, FXYD6-FXYD2, CD99P1, PDZK1P1,
CTB-161M19.2, RP11-611O2.3, RPS3AP34, RP11-885B4.2, RP11-419C5.2, SLC30A5, DNAJB8, NUDT3, BMS1P7, CTD-2649C14.1, PLGLB2, HMGB1P35, DIPK1B, RP13-210D15.4, BMS1P4, UCHL3, CTD-2134P3.2, TTC4P1, PFN1P10, RP11-295P9.13, CXorf49, CXorf49B, TMC3, DES, RP11-58C22.1
